Organism: Homo sapiens
Source: Enrichr library DepMap CRISPR GeneDependency CellLines 2023
Set type: genes whose CRISPR knockout reduces the fitness of a cancer cell line
Resource: https://depmap.org/

Genes (606):
EIF3L CEP135 FDX1 COASY TMCO6 NDUFS1 G6PD CFAP410 ABRAXAS1 GFM1 QRSL1 ZRANB2 BRD7 MRPL48 COXFA4 SCNM1 SFTA2 TSLIG3B HUS1 MIX23 COQ2 ZFP36L1 MTX2 MRPS30 UBR5
ELAVL1 DDX28 NSMCE2 NKAPD1 SRSF9 UFM1 MED19 BOLA3 FBXO42 TOMM6 GTPBP10 NSMCE4A DARS2 RTRAF CIRSR NDUFB11 TIPRL AMY2A SNRNP48 MRPS28 EDC4 TRAF2 EFR3A COQ3 TTC7A
SRRD ADAT2 METTL1 NASP TMEM41A HSD17B10 COQ7 MIOS MRPS17 DDX19A BIRC2 SMARCD1 AQP7 STEEP1 NARS2 GADD45GIP1 RASA4 ATP6V0E1 TADA2B BAP1 CCDC144A PPP6R3 MICOS10 POLG2 METTL17
FOXK1 NUBPL LIAS TSEN34 DCTN1 WRAP73 SCO1 CEP131 PET117 CIAO2A ERAL1 PLAC8 YTHDF2 SLC39A10 MTERF3 RTN4IP1 SDHAF2 CAMLG PTCD1 SLC2A1 ENPP7 HAX1 DHX30 IQGAP1 UBE2K
DPY30 RSPH9 ZC3H13 CCDC51 NDUFB6 DDX1 HSPA13 YEATS2 RMND1 VPS52 ARID4B OST4 SLC25A38 CTTN CDC50A MRPL22 H2AC7 HCCS INHBE RCC1L DHX35 NUP35 TRUB2 KATNB1 ARID1A
SLC33A1 NDUFA13 DNAAF5 NDUFAF3 COX6C OXSM HAPLN2 BIRC6 LARP7 CARS2 FOXRED1 PET100 NDUFA1 DSCC1 UBE2V1 LENG8 SCO2 GATC WDR48 CMC1 MRPL20 SPAG5 UROS INTS13 TBL1XR1
NR2C2AP TAF6L AARS2 RGP1 ACSL3 CNOT4 GET1 HAPSTR1 USP17L10 UQCRQ PSMG1 RASGRP2 CEP43 EIF4E2 ZNF468 TRNAU1AP BRMS1 H2AC8 COA4 ENO1 ARMC5 ZNF143 PRDM10 RANBP1 NCOA4
FARS2 MYBL2 YME1L1 MIMS1 RARS2 TRIM46 KIF22 H3-4 MRPS27 RPUSD4 NSMCE1 NDUFA9 UFC1 LAMTOR4 KIDINS220 TACC3 COL1A1 RMI2 PPP6C NDUFB8 ZC3H3 ADAT3 BCS1L RNF168 DPH1
COQ5 MRPL18 PPA2 ANKRD49 EIF5B COX18 TAFAZZIN FAM25A THRAP3 KRTAP5-3 MRE11 WWTR1 STXBP3 DROSHA WAPL MED10 NPB IGLON5 TRMT10C GMNN STAG2 PNKP STARD7 PCYT2 SLC25A26
ZNF593 TIMMDC1 ORC3 EHMT2 CLPX TBC1D28 VPS45 IDH3A UQCRB ERBB3 HECTD1 RELA MRPL44 MRPL2 IBA57 POLG MRPS25 TIAL1 ASCC3 DHX29 MRPL28 NFU1 CDC25B CLPB MTIF2
PDCL3 MRPL54 UQCR10 C8orf33 SNRPA MTCH2 CTDNEP1 TRIT1 INTS14 ATXN10 PHGR1 PYURF POLR1G MT2A C9orf78 COX5B TAF1D MRPL58 NDUFV1 EAF1 LAMTOR1 INS COA5 MRPL14 STX4
MRPS31 ATP5ME ATP5MG NME6 RPUSD3 NDUFAF4 CYB5B UBAP2L COA3 PTBP1 MT1G PITRM1 TUFM WDR4 SAMD4B SLC4A7 PPP4R3A GATB WARS2 NDUFB2 LIG3 ZC3H4 CASC3 PDE12 EPC2
MTRFR LGALS9 MTG1 TIMM8A MBTPS2 NEURL4 CDIN1 SLC31A1 COX11 TMEM242 RSRC2 C18ORF21 CIT MRPL3 NDUFA5 IMMT ECSIT GFM2 ALAD NDUFB5 COA7 NISCH KRTAP5-1 SMARCD2 ZFX
NDUFAF7 NUP58 SETDB1 RRAGA TADA2A YBEY TSC22D2 HSD17B12 VPS16 UQCC2 TIPARP TNPO1 HIGD2A RAB6A PPOX TKT PARL AIFM1 XRCC2 CEPT1 CNOT9 SSBP1 NGRN GCN1 MRPL42
ARHGEF7 LMNA XPNPEP3 FAAP100 ATP2B1 TUBB4B CUL2 LRRC37B CADM4 MRPL51 MARCHF5 PNISR GJD3 MRPL9 YPEL1 POLR2M CLPP STRIP1 MTO1 KMT5B ZBTB12 SETD5 LENG1 TRIP4 ALG8
IRF2BP2 PMM2 DMAC1 RFC1 MYG1 PIGH SLC25A5 CRYGD KRTAP10-9 LIG1 MSL1 RPRD1B MRPL46 NSUN4 ACAD9 BCAP31 CA5A NDUFC1 NOA1 TADA3 MED7 POC1A HTRA2 CHTF8 THOC6
COX15 MAEA COX8A PDSS1 GLMN GRSF1 HNRNPD CD2BP2 MRPS2 TWNK MRPS18C PRORP SHLD2 MED25 MRPS18B MRPS9 MRPL47 NCDN CYC1 JPH4 HEMK2 NRDC MTRF1L MRM2 CXXC1
NDUFA10 RANBP3 NDUFA2 PRKRIP1 MRPL24 GTPBP8 FUBP1 COA6 IREB2 CWF19L1 KLF5 ARID2 SLC30A9 TGIF1 GLRX3 CHD8 RNF31 CHCHD3 NSRP1 KDM8 CAB39 TFB1M GTF3C6 TRMT6 ELOF1
DLST DUXA MRM3 BLM PCNT BRAT1 PAXIP1 NFE2L2 FIS1 CSNK1D EARS2 RBSN NAA35 DCAF15 KIF14 WDR26 LARS2 FLII MCMBP VEZT UBE2Z MIPEP NDUFA3 UBE2S NDUFV2
ALDOC MRPS7 TRIM28 MRPL17 HNRNPF TRMT61A ATP5PF TCERG1 MRPS26 INTS10 CDC42EP2 CLUH MRPS35 MT1X HNRNPR SLF1 PCM1 COX14 SREBF1 RRAGC HSF1 NDUFA6 MRPL12 NDUFB4 MRPS33
HNRNPA1 MBTD1 USP1 ANKRD11 KRABD5 MRPS6 OTUB1 NDUFAF6 COX10 MRPL15 CCDC6 NDUFS7 INTS15 C1QBP AASDHPPT PTDSS1 MIIP UBA6 SDHB WAC UBB COX4I1 DPCD SMARCA4 RHBDF1
MPV17L2 ZNHIT1 AMBRA1 PGPEP1 ATP5PO LIN54 COX19 VTI1B MRPL40 GLRX5 RIF1 RBM18 MRPS15 MRPL23 FASTKD5 MRPL16 FGF19 HARS2 DOLK TRMT10A REXO2 TMEM41B CCNC ISCA1 JMJD6
WBP4 PC GIGYF2 CPOX GON4L AURKAIP1 XPR1 TAF5L DNLZ ERBB2 NDUFAF5 MCPH1 TPRKB SPRING1 HMBS TOMM70 CDC42SE1 MTFMT PPIH AAR2 SLC3A2 PRR22 IMMP2L RXRA NDUFA8
SUPT3H CORO1C TMEM11 PTAR1 CCDC12 RBM10 CAND1 TFAP4 CWC25 RHPN1 TEN1 MRPL11 SP1 TOX4 MRPL19 MRPL30 HAP1 UTP14A ICE2 LARP1 MTF1 MRPL50 ATAD5 MED16 NDUFS2
PBRM1 TIMM17A NACA2 THAP12 GPI BTAF1

Set: TE-11
